microRNA set: GO0008432 jun kinase binding
Species: Mus musculus
Database: miEAA, miRWalk GO mature

microRNAs (15):
mmu-miR-17-5p, mmu-miR-362-5p, mmu-miR-7b-5p, mmu-miR-23b-3p, mmu-miR-34b-5p, mmu-miR-30e-5p, mmu-miR-541-5p, mmu-miR-19b-3p, mmu-miR-340-5p, mmu-miR-425-5p, mmu-miR-23a-3p, mmu-miR-124-3p, mmu-miR-297a-5p, mmu-miR-181a-5p, mmu-miR-223-3p
